Organism: Homo sapiens
Source: Enrichr library ARCHS4 TFs Coexp
Set type: genes whose expression correlates most with the named gene across public RNA-seq samples
Resource: http://amp.pharm.mssm.edu/archs4

Genes (299):
AC002056.3, AC004381.8, AC006116.20, AC009336.19, AC027682.1, AC093724.2, AC112198.1, AC213203.1, ACIN1, ACKR5, ADAM7, ADAMTS15, ADAMTSL1, AGTR1, AGTR2, AKT1S1, ALX4, AMOTL1, ANKRD26P1, ANKRD52, AQP2, ARHGEF17, ARHGEF25, ATE1OSP, B4GALT2,
BMS1P3, BMS1P7, C5orf58, CAB39L, CACNA1G, CACNA1H, CARM1, CDC50B, CDH16, CDH24, CDK16, CITED1, CLCNKB, CLPSL2, CLPTM1, CLSTN2, CNTN5, COL14A1, COL3A1, COL5A2, CRTAP, CSPG4P10, CSPG4P11, CSPG4P13, CSPG4P5,
CTAG1A, CTAG1B, CTD-2104P17.1, CTD-2547E10.6, CUBN, CYS1, DCHS1, DDR2, DEFB1, DEFB109A, DEFB118, DEFB119, DGCR6L, DKK2, DLC1, DUSP15, EDNRA, EEF2, ELSPBP1, EMILIN3, EN1, EPHA5, EVA1B, FAM171A2, FAM86DP,
FBXL19, FBXL21P, FBXW5, FKBP10, FOXC1, FOXK2, FTH1P25, FZD1, GOLGA2P7, GS1-259H13.13, GTF2I, H2AB3, HMX1, HOXA11, HOXA3, HOXA4, HOXA5, HOXB2, HOXB3, HOXB5, HOXB6, HOXB7, HOXB8, HOXB9, HOXC10,
HOXC11, HOXC12, HOXC13, HOXC4, HOXC5, HOXC6, HOXC8, HOXC9, HOXD1, HOXD10, HOXD11, HOXD13, HOXD8, HOXD9, HSFX2, HSPA12A, HSPA12B, IGFBP7, IGLV3-12, IRAK1, IRS4, KANK4, KCNA4, KCNJ1, KIRREL1,
KRT18P23, LA16C-360H6.2, LAMB1, LAMB2, LAMP5, LBX1, LCN10, LCN12, LCN6, LCN8, LHX4, LMNB2, LMOD1, LRCOL1, LTBP4, LZTS2, MAST2, MAZ, MBD3, MBL1P, MC1R, MCCD1, MEOX1, MEOX2, MGAT2,
MINAR1, MIOX, MMRN2, MPRIP, MRPL12, MTA1, MTND5P26, MTND6P3, MUC15, NAT8, NDUFB1P1, NEFHP1, NEFL, NEK2P4, NEURL4, NFATC4, NKX2-4, NME2, NPR1, NR2F1, NUMA1, OGN, OPN5, OR2C3, OR7E22P,
OSR1, OVCH2, P2RX2, PALM3, PATE1, PAX2, PCBP2, PCDHA8, PCOLCE, PES1, PHB1P9, PIP5K1A, PKDCC, PKHD1, PNMA5, POGLUT3, POU4F2, PPP1R14B, PRODH2, PRR23D1, PRR7, PRRC2B, PTCHD3P1, PTGER1, PTK7,
PTMS, PTOV1, PTPRS, RAB11FIP5, RAC3, RANP8, RBFOX2, RBP5, RCN1, RNASE13, RNASE4, RNF144A, RP11-1006G14.3, RP11-100G15.12, RP11-10K17.3, RP11-123K3.4, RP11-216L13.16, RP11-23J9.7, RP11-266K4.1, RP11-27I1.4, RP11-306K13.1, RP11-403I13.4, RP11-49K24.9, RP11-546B8.6, RP11-689J19.1,
RP3-477O4.5, RP4-635A23.3, RP6-24A23.6, RPS16, SAMD11, SCAMP1, SCARF2, SCN4B, SDHAP1, SELE, SELENON, SENP3, SIX1, SIX5, SLC12A1, SLC17A1, SLC22A12, SLC22A15, SLC22A6, SLC30A5, SLC34A1, SLC34A3, SMTN, SNRPGP4, SNX18P9,
SORBS3, SOSTDC1, SPAG11A, SPAG11B, SPATA20, STH, STK25, STUB1, SYDE1, TANC1, TAOK2, TBC1D16, TBX2, TEDDM1, TEX14BP, TGFB2, THBS3, TMEM174, TMEM72, TMTC2, TRAJ3, TRAV1-1, TRBV27, TRHR, TRIM17,
TRIOBP, TRPC7, TRPM5, TSKS, TSPAN9, UBE2S, UMOD, VIM, WFIKKN2, WWTR1, XX-FW81066F1.2, YAP1, YTHDF3, ZBTB12, ZEB2P1, ZFYVE9, ZNF205, ZNF358, ZNF503, ZNF664, ZNF703, ZNF704, ZNF768, ZNRF4

Set: HOXD3 human tf ARCHS4 coexpression
